# AMPK Signaling(Homo sapiens)

Organism: Homo sapiens
Source: Harmonizome dataset WikiPathways Pathways 2014
Set type: pathway

Genes (69):
TSC1 AKT2 LEPR PRKAG2 STK11 MTOR CPT1B RPS6KB1 BORCS8-MEF2B ACACB BORCS8 PRKAA1 PIK3R2 SREBF1 HMGCR ADRA1A SLC2A4 PIK3R1 CPT1A STRADB PRKAB1 PIK3CD PIK3CG CAMKK2 PPARGC1B
TP53 CDKN1A PIK3C3 PRKAG1 AKT1 ADIPOR1 PIK3CA CRTC2 GYS1 CCNA2 ADIPOQ HNF4A MEF2B TSC2 PRKAA2 CCNB1 RPTOR GYS2 INSR PFKFB3 ELAVL1 PIK3R3 RPS6KB2 CAB39 ACACA
EIF4EBP1 PIK3CB PRKACG ADRA1B ADIPOR2 LIPE CCNA1 EEF2K PRKAB2 CPT1C PLCB1 SLC2A4RG CAMKK1 INS-IGF2 PRKAG3 EEF2 FASN LEP PRKACB

Link: http://www.wikipathways.org/instance/WP1403_r79471
